Organism: Homo sapiens
Source: Harmonizome dataset GO Biological Process Annotations 2015
Set type: biological process

Genes (87):
ALYREF, CAVIN1, CCNH, CDC40, CDK7, CLP1, CPSF1, CPSF2, CPSF3, CPSF7, CRCP, CSTF1, CSTF2, CSTF3, DHX38, ERCC2, ERCC3, GTF2H1, GTF2H3, GTF2H4, LSM10, LSM11, MAGOH, MAZ, MNAT1,
MTERF1, NCBP1, NCBP2, NUDT21, PABPN1, PAPOLA, PAPOLB, PCF11, POLR1A, POLR1B, POLR1C, POLR1D, POLR1E, POLR1F, POLR1G, POLR1H, POLR2E, POLR2F, POLR2H, POLR2K, POLR2L, POLR3A, POLR3B, POLR3C, POLR3D,
POLR3F, POLR3G, POLR3GL, POLR3H, POLR3K, RBM8A, RNASEH1, RNPS1, SETX, SLBP, SNRPB, SNRPD3, SNRPE, SNRPF, SNRPG, SRRM1, SRSF1, SRSF11, SRSF2, SRSF3, SRSF4, SRSF5, SRSF6, SRSF7, SRSF9,
TAF1A, TAF1B, TAF1C, TAF1D, TBP, TTF1, TTF2, U2AF2, UBTF, UPF3B, XRN2, ZNF473

Gene set: dna-templated transcription, termination
The cellular process that completes DNA-templated transcription; the formation of phosphodiester bonds ceases, the RNA-DNA hybrid dissociates, and RNA polymerase releases the DNA. (Gene Ontology, GO_0006353)
Link: http://amigo.geneontology.org/amigo/term/GO:0006353
